# mir137

Organism: Homo sapiens
Source: Harmonizome dataset GeneRIF Biological Term Annotations
Set type: biological term
Association: gene-biological term associations from literature-supported statements describing functions of genes
Measurement: association by literature curation

Genes (31):
- MIR9-1 (microRNA 9-1)
- PXN (paxillin)
- KRAS (KRas proto-oncogene, GTPase)
- MIR217 (microRNA 217)
- MIR200B (microRNA 200b)
- MIR137 (microRNA 137)
- KIT (KIT proto-oncogene, receptor tyrosine kinase)
- HMGA1 (high mobility group AT-hook 1)
- MIR363 (microRNA 363)
- MIR9-3 (microRNA 9-3)
- MIR490 (microRNA 490)
- MIR210 (microRNA 210)
- CXCR4 (C-X-C motif chemokine receptor 4)
- MIR34B (microRNA 34b)
- MIR153-1 (microRNA 153-1)
- MIR4792
- YBX1 (Y-box binding protein 1)
- PTGS2 (prostaglandin-endoperoxide synthase 2)
- KDM1A (lysine demethylase 1A)
- MIR214 (microRNA 214)
- MIRLET7D (microRNA let-7d)
- CDC42 (cell division cycle 42)
- MIR181B1 (microRNA 181b-1)
- MIR145 (microRNA 145)
- FMNL2 (formin like 2)
- MIR181C (microRNA 181c)
- GLIPR1 (GLI pathogenesis related 1)
- MIR340 (microRNA 340)
- MITF (melanocyte inducing transcription factor)
- NR1I3 (nuclear receptor subfamily 1 group I member 3)
- MIR148A (microRNA 148a)
